# Viral protein interaction with cytokine and cytokine receptor

Organism: Rattus norvegicus
Source: miEAA, KEGG mature

microRNAs (7):
- rno-miR-151-5p
- rno-miR-17-5p
- rno-miR-190a-5p
- rno-miR-27b-3p
- rno-miR-29a-3p
- rno-miR-34a-3p
- rno-miR-672-5p
